Organism: Mus musculus
Source: MSigDB 2026.2.Mm, Mammalian Phenotype Ontology

Members (92):
Adra1b, Apbb1, App, Arc, Arsa, Arsg, Arx, Atp1a3, Atp6v1b2, Bace1, Bex3, C1ql3, Cacna1b, Cacng8, Camk2a, Camkmt, Ccl2, Ccl3, Ccr2, Ccr5, Cd47, Chrnb2, Cnr1, Dcx, Disc1,
Doc2a, Drd1, Epm2a, Esr1, Fmr1, Fyn, Gabbr1, Gabbr2, Gabra1, Ghr, Gm2a, Gnai1, Gpr88, Grin1, Gripap1, Grm7, Hdc, Htr2c, Idua, Il33, Il6, Kalrn, Lepr, Lypd1, Man2b1,
Mapk3, Mchr1, Nfix, Nps, Nr2f1, Nr4a2, Ntan1, Ntm, Oprk1, Oprl1, Otc, Pak3, Pak5, Pde10a, Phf8, Plat, Plppr5, Ppp1r9b, Ptchd1, Ptma, Rasgrf1, Rin1, Rnf180, Ryr3, Septin14,
Slc17a6, Slc2a1, Slc6a1, Slc6a4, Slc9a5, Sorcs3, Sp4, St8sia2, Tacr3, Tbr1, Th, Thop1, Tnc, Ubr1, Vrk3, Wfs1, Wwc1

Set: MP_ABNORMAL_AVOIDANCE_LEARNING_BEHAVIOR
anomaly in the ability to associate a previously neutral stimulus with an unpleasant or punishing stimuli so that the animal learns to avoid the previously neutral stimulus
Exact source: MP:0001462
